Relations of Homo sapiens AK2 in MSigDB transcription factor motif sets, through Pathway Commons

AK2 has its expression controlled by E2F1; E2F4; EGR2; ESR1; ESRRA; MEIS1; MYB; MYC; RB1; SF1; SP1; TFDP1; TFDP2.